Metabolism: nucleotide
Caenorhabditis elegans, WormCat

Genes (111):
adah-1, adal-1, adk-1, adss-1, ampd-1, aprt-1, apy-1, atic-1, B0001.4, C01G10.9, C26D10.3, C27A7.3, C29F7.3, C47B2.2, C50F4.16, cdd-1, cdd-2, cpin-1, ctps-1, dhod-1, dhp-1, dhp-2, dhps-1, dohh-1, dpyd-1,
dtmk-1, dut-1, emg-1, F09E5.3, F13E6.2, F15E6.6, F19B6.1, F19G12.2, F25B5.3, F38B2.4, F38E11.6, F40F8.1, F54H12.2, flad-1, gad-3, gda-1, gda-2, gmd-2, gmpr-1, gmps-1, gpap-1, hap-1, hprt-1, JC8.4, K09F6.5,
let-754, mig-23, ndk-1, ndx-1, ndx-2, ndx-3, ndx-4, ndx-6, ndx-7, ndx-8, ndx-9, nprt-1, ntfc-1, ntp-1, nyn-3, paic-1, pde-1, pde-12, pde-2, pde-3, pde-4, pde-5, pde-6, pdl-1, pfas-1,
pnp-1, ppat-1, prps-1, pyp-1, pyr-1, R05G6.5, R12E2.11, R151.10, rml-3, rml-4, rnr-1, rnr-2, rpia-1, T22D1.3, tag-335, ttx-7, tut-2, tyms-1, umps-1, ung-1, upp-1, W04G3.5, xdh-1, Y10G11A.1, Y47D9A.1,
Y48C3A.20, Y48G10A.1, Y48G8AL.15, Y65B4A.4, Y71H2AM.6, Y92H12BL.5, ZK287.7, ZK563.7, ZK643.2, ZK673.2, ZK909.3
